# blistering, acantholytic, of oral and laryngeal mucosa

Organism: Homo sapiens
Source: GenCC gene-disease validity submissions

Genes (1):
- DSG3 (desmoglein 3): limited (unknown, Labcorp Genetics (formerly Invitae)) PMID:9166409 PMID:30528827; moderate (autosomal recessive, G2P) PMID:30528827; moderate (autosomal recessive, PanelApp Australia) PMID:26763450 PMID:30528827

Identifier: MONDO:0030986
